# Joubert syndrome 8

Organism: Homo sapiens
Source: GenCC gene-disease validity submissions

Genes (1):
- ARL13B (ARF like GTPase 13B): moderate (autosomal recessive, Ambry Genetics); strong (autosomal recessive, Labcorp Genetics (formerly Invitae)) PMID:17488627 PMID:18674751; definitive (autosomal recessive, G2P) PMID:18674751 PMID:25138100; strong (autosomal recessive, PanelApp Australia) PMID:17488627 PMID:18674751; 1 more

Identifier: MONDO:0012855
